Organism: Homo sapiens
Source: TFLink, small-scale evidence

Targets (32):
- ANGPTL4 (angiopoietin like 4): inferred by curator [TRED]; PMID 17202159
- BCL2L1 (BCL2 like 1): chromatin immunoprecipitation assay, inferred by curator [GTRD, KEGG_via_DoRothEA, TFactS_via_DoRothea, TRRUST]; PMID 11756417, 27899662, 22761861, 27924024, 20585448, 29087512
- BCL6 (BCL6 transcription repressor): chromatin immunoprecipitation assay, inferred by curator [GTRD, ReMap, TFactS_via_DoRothea, TRED, TRRUST]; PMID 29126285, 16819511, 22761861, 15711548, 27924024, 17202159 and 1 more
- CCND1 (cyclin D1): chromatin immunoprecipitation assay, inferred by curator [GTRD, KEGG_via_DoRothEA, TRED, TRRUST]; PMID 14645506, 27899662, 27924024, 17202159, 29087512
- CCND3 (cyclin D3): chromatin immunoprecipitation assay, inferred by curator [GTRD, ReMap, TRED]; PMID 29126285, 27924024, 17202159
- CD40 (CD40 molecule): chromatin immunoprecipitation assay, inferred by curator [GTRD, TRED]; PMID 27924024, 17202159
- CEL (carboxyl ester lipase): inferred by curator [TRED]; PMID 17202159; inferred by curator [TRED, TRRUST]; PMID 17202159, 9841868, 29087512
- EGFR (epidermal growth factor receptor): chromatin immunoprecipitation assay, inferred by curator [GTRD, TRED]; PMID 27924024, 17202159
- ESR1 (estrogen receptor 1): chromatin immunoprecipitation assay, inferred by curator [GTRD, KEGG_via_DoRothEA, TRED, TRRUST]; PMID 27899662, 27924024, 17202159, 29087512, 11731618
- ESR2 (estrogen receptor 2): chromatin immunoprecipitation assay, inferred by curator [GTRD, KEGG_via_DoRothEA, ReMap, TRED, TRRUST]; PMID 29126285, 27899662, 27924024, 17202159, 29087512, 11731618
- EXOC3 (exocyst complex component 3): chromatin immunoprecipitation assay, inferred by curator [GTRD, ReMap, TRED]; PMID 29126285, 27924024, 17202159
- FCGR1A (Fc gamma receptor Ia): inferred by curator [TFactS_via_DoRothea]; PMID 22761861, 10820245
- FOSL2 (FOS like 2, AP-1 transcription factor subunit): chromatin immunoprecipitation assay, inferred by curator [GTRD, IntAct_via_DoRothEA, ReMap]; PMID 27924024, 29126285, 24587342, 24234451
- IFNG (interferon gamma): chromatin immunoprecipitation assay, inferred by curator [GTRD, ReMap, TRED, TRRUST]; PMID 29126285, 27924024, 17202159, 29087512, 15528362
- IGF1 (insulin like growth factor 1): chromatin immunoprecipitation assay, electrophoretic mobility shift assay, inferred by curator [GTRD, HTRI, TRED, TRRUST]; PMID 15677453, 22419735, 27924024, 17202159, 29087512, 22900683
- IL2RA (interleukin 2 receptor subunit alpha): chromatin immunoprecipitation assay, inferred by curator [GTRD, IntAct_via_DoRothEA, KEGG_via_DoRothEA, ReMap, TRED]; PMID 29126285, 24234451, 27899662, 11485747, 27924024, 17202159
- IL6ST (interleukin 6 cytokine family signal transducer): chromatin immunoprecipitation assay, inferred by curator [GTRD, ReMap, TFactS_via_DoRothea, TRED]; PMID 29126285, 9169475, 22761861, 27924024, 17202159
- LONP1 (lon peptidase 1, mitochondrial): chromatin immunoprecipitation assay, inferred by curator [GTRD, ReMap, TFactS_via_DoRothea]; PMID 22761861, 15528381, 29126285, 27924024
- MET (MET proto-oncogene, receptor tyrosine kinase): chromatin immunoprecipitation assay, inferred by curator [GTRD, ReMap, TRED]; PMID 29126285, 27924024, 17202159
- MUC1 (mucin 1, cell surface associated): chromatin immunoprecipitation assay, inferred by curator [GTRD, ReMap, TFactS_via_DoRothea, TRED]; PMID 11084045, 29126285, 22761861, 27924024, 17202159
- MYD88 (MYD88 innate immune signal transduction adaptor): chromatin immunoprecipitation assay, inferred by curator [GTRD, ReMap, TFactS_via_DoRothea]; PMID 22761861, 29126285, 27924024, 7567467
- OSM (oncostatin M): chromatin immunoprecipitation assay, inferred by curator [GTRD, ReMap, TRED]; PMID 29126285, 27924024, 17202159
- PAX5 (paired box 5): chromatin immunoprecipitation assay, inferred by curator [GTRD, TRED]; PMID 27924024, 17202159
- PIM1 (Pim-1 proto-oncogene, serine/threonine kinase): chromatin immunoprecipitation assay, inferred by curator [GTRD, ReMap, TRED]; PMID 29126285, 27924024, 17202159
- PPARG (peroxisome proliferator activated receptor gamma): inferred by curator [TRED]; PMID 17202159
- PRF1 (perforin 1): chromatin immunoprecipitation assay, inferred by curator [GTRD, ReMap, TFactS_via_DoRothea, TRED]; PMID 29126285, 22761861, 27924024, 17202159, 10072525
- PTTG1IP (PTTG1 interacting protein): chromatin immunoprecipitation assay, inferred by curator [GTRD, TRED]; PMID 27924024, 17202159
- RAD51 (RAD51 recombinase): chromatin immunoprecipitation assay, inferred by curator [GTRD, ReMap, TFactS_via_DoRothea]; PMID 22761861, 16398215, 29126285, 27924024
- RARA (retinoic acid receptor alpha): chromatin immunoprecipitation assay, inferred by curator [GTRD, TRED]; PMID 27924024, 17202159
- RNMT (RNA guanine-7 methyltransferase): chromatin immunoprecipitation assay, inferred by curator [GTRD, ReMap, TRED]; PMID 29126285, 27924024, 17202159
- TIMP3 (TIMP metallopeptidase inhibitor 3): inferred by curator [TRED]; PMID 17202159
- TNF (tumor necrosis factor): chromatin immunoprecipitation assay, inferred by curator [GTRD, TRED]; PMID 27924024, 17202159

Transcription factor: STAT5B (signal transducer and activator of transcription 5B)
